Relations of Homo sapiens UBASH3B in curated interaction databases, through Pathway Commons

UBASH3B interacts with ABL1 (BioGRID) [PMID 19380743]; ACACA (BioGRID) [PMID 19380743]; ACTB (BioGRID) [PMID 19380743, 24189400]; ACTG1 (BioGRID) [PMID 24189400]; ACTN4 (BioGRID) [PMID 19380743]; ARAP1 (IntAct/BioGRID) [PMID 19380743]; AURKB (BioGRID) [PMID 26766443]; BBC3 (IntAct/BioGRID) [PMID 32296183]; BCR (BioGRID) [PMID 19380743]; CBARP (BioGRID) [PMID 33961781]; CBL (BioGRID/HPRD) [PMID 15159412, 16429130, 17675467, 17880946, 19380743]; CBLB (IntAct/BioGRID) [PMID 25416956, 32296183]; CCDC33 (IntAct/BioGRID) [PMID 28514442, 33961781]; CCDC74B (IntAct/BioGRID) [PMID 32296183]; CCT3 (BioGRID) [PMID 19380743]; CCT6A (BioGRID) [PMID 19380743]; CCT6B (BioGRID) [PMID 19380743]; CCT7 (BioGRID) [PMID 19380743]; CCT8 (BioGRID) [PMID 19380743]; CHD4 (BioGRID) [PMID 9790534]; CORO1C (BioGRID) [PMID 19380743]; CRK (IntAct/BioGRID) [PMID 19380743]; CSK (IntAct/BioGRID) [PMID 19380743, 36736316]; CUL3 (BioGRID) [PMID 26766443]; DAZAP2 (IntAct/BioGRID) [PMID 25416956, 32296183].
UBASH3B interacts with DCAF4 (BioGRID) [PMID 30945288]; DCD (BioGRID) [PMID 19380743]; DDR1 (IntAct) [PMID 22057045]; DDX6 (BioGRID) [PMID 19380743]; DISC1 (IntAct/BioGRID) [PMID 32296183]; DLGAP2 (IntAct/BioGRID) [PMID 32296183]; DMRT3 (IntAct/BioGRID) [PMID 25416956]; DNAJA1 (BioGRID) [PMID 19380743]; DOC2A (IntAct/BioGRID) [PMID 24722188, 26186194, 28514442, 32296183, 33961781]; DSC1 (IntAct/BioGRID) [PMID 19380743]; DTX3 (IntAct/BioGRID) [PMID 32296183]; EFS (IntAct/BioGRID) [PMID 32296183]; EGFR (IntAct/BioGRID) [PMID 15159412, 17880946, 18271526, 23956138, 24189400, 24797263 and 4 more]; ELAVL1 (BioGRID) [PMID 19322201]; ENTREP3 (BioGRID) [PMID 33961781]; ERBB2 (IntAct) [PMID 24189400]; ERRFI1 (IntAct/BioGRID) [PMID 24189400]; ESRRB (BioGRID) [PMID 24189400]; EWSR1 (BioGRID) [PMID 24189400]; FAM168A (IntAct/BioGRID) [PMID 21516116, 25416956, 31515488]; FAM209A (IntAct/BioGRID) [PMID 26186194, 28514442, 33961781]; GFAP (BioGRID) [PMID 24189400]; GRB2 (IntAct/BioGRID) [PMID 19380743, 22267732, 24189400]; H1-1 (IntAct/BioGRID) [PMID 24189400]; H1-2 (BioGRID) [PMID 24189400].
UBASH3B interacts with H1-3 (BioGRID) [PMID 24189400]; H1-4 (BioGRID) [PMID 24189400]; H1-6 (IntAct/BioGRID) [PMID 24189400]; HDAC1 (BioGRID) [PMID 9790534]; HNRNPA2B1 (IntAct/BioGRID) [PMID 24189400]; HNRNPF (BioGRID) [PMID 24189400]; HNRNPH1 (BioGRID) [PMID 24189400]; HNRNPH2 (IntAct/BioGRID) [PMID 24189400]; HNRNPU (BioGRID) [PMID 24189400]; HOXA3 (BioGRID) [PMID 19380743]; HOXB2 (IntAct/BioGRID) [PMID 32296183]; HSP90AA1 (BioGRID) [PMID 19380743]; HSP90AB1 (BioGRID) [PMID 19380743]; HSPA1A (BioGRID) [PMID 19380743]; HSPA1B (BioGRID) [PMID 19380743]; HSPA1L (BioGRID) [PMID 19380743]; HSPA5 (BioGRID) [PMID 19380743]; HSPA7 (BioGRID) [PMID 19380743]; HSPA8 (BioGRID) [PMID 19380743, 24189400]; INCA1 (IntAct/BioGRID) [PMID 32296183]; INPP5D (BioGRID) [PMID 22267732]; INPPL1 (IntAct/BioGRID) [PMID 19380743]; IQGAP1 (BioGRID) [PMID 19380743]; JAK2 (HPRD) [PMID 12370296]; KAT5 (IntAct/BioGRID) [PMID 32296183].
UBASH3B interacts with KDM1A (IntAct/BioGRID) [PMID 32296183]; KHDRBS1 (BioGRID) [PMID 22745667]; KIF20A (BioGRID) [PMID 26766443]; KPRP (IntAct/BioGRID) [PMID 32296183]; KRT1 (BioGRID) [PMID 19380743]; KRT10 (BioGRID) [PMID 19380743]; KRT14 (BioGRID) [PMID 19380743]; KRT16 (BioGRID) [PMID 19380743]; KRT17 (BioGRID) [PMID 19380743]; KRT2 (BioGRID) [PMID 19380743]; KRT4 (BioGRID) [PMID 19380743]; KRT5 (BioGRID) [PMID 19380743]; KRT6A (BioGRID) [PMID 19380743]; KRT6B (BioGRID) [PMID 19380743]; KRT73 (BioGRID) [PMID 19380743]; KRT79 (BioGRID) [PMID 19380743]; KRT8 (BioGRID) [PMID 19380743]; KRT9 (BioGRID) [PMID 19380743]; LGALS3BP (BioGRID) [PMID 24189400]; LMO2 (IntAct/BioGRID) [PMID 32296183]; LZTS2 (IntAct/BioGRID) [PMID 32296183]; MAP3K1 (BioGRID) [PMID 25260751]; MCCC2 (IntAct/BioGRID) [PMID 19380743]; MSRA (BioGRID) [PMID 33961781]; MYH10 (BioGRID) [PMID 19380743].
UBASH3B interacts with MYH9 (IntAct/BioGRID) [PMID 19380743, 24189400]; MYO1D (IntAct/BioGRID) [PMID 19380743]; NCK1 (BioGRID) [PMID 22267732]; NPTX2 (BioGRID) [PMID 33961781]; PIAS2 (IntAct/BioGRID) [PMID 32296183]; PKP4 (BioGRID) [PMID 21516116]; PRKN (IntAct/BioGRID) [PMID 17599067]; PRR27 (BioGRID) [PMID 33961781]; PRR35 (IntAct/BioGRID) [PMID 32296183]; PSMB1 (IntAct/BioGRID) [PMID 32296183]; PTPN21 (IntAct/BioGRID) [PMID 32296183]; RCHY1 (IntAct/BioGRID) [PMID 25416956, 28514442, 32296183, 33961781]; REL (IntAct/BioGRID) [PMID 32296183]; RNF216 (IntAct/BioGRID) [PMID 32296183]; RNF41 (BioGRID) [PMID 26390156]; RPS27A (IntAct/BioGRID/HPRD) [PMID 16429130, 24189400]; S100A8 (IntAct/BioGRID) [PMID 24189400]; SAP30 (BioGRID) [PMID 9790534]; SH3BP1 (BioGRID) [PMID 35831314]; SHC1 (IntAct/BioGRID) [PMID 19380743, 24189400, 28690151]; SLC25A48 (IntAct/BioGRID) [PMID 25416956]; SPRY2 (IntAct/BioGRID) [PMID 25416956]; SPTA1 (IntAct/BioGRID) [PMID 19380743]; SPTAN1 (BioGRID) [PMID 19380743]; SPTBN1 (BioGRID) [PMID 19380743].
UBASH3B interacts with SYK (IntAct/BioGRID) [PMID 20585042, 22267732]; TANK (IntAct/BioGRID) [PMID 30561431]; TCF4 (IntAct/BioGRID) [PMID 32296183]; TCP1 (BioGRID) [PMID 19380743]; TEPSIN (IntAct/BioGRID) [PMID 32296183]; TMEM255A (BioGRID) [PMID 26186194]; TNKS (IntAct/BioGRID) [PMID 32296183]; TP53BP2 (BioGRID) [PMID 32296183]; TRIM25 (BioGRID) [PMID 29117863]; TRIM67 (BioGRID) [PMID 36215168]; TUBA1B (BioGRID) [PMID 19380743]; TUBB (BioGRID) [PMID 19380743]; TXK (BioGRID) [PMID 33961781]; UBA1 (IntAct) [PMID 25260751]; UBA52 (IntAct/HPRD) [PMID 16429130, 24189400]; UBASH3A (BioGRID) [PMID 19380743]; UBB (IntAct/HPRD) [PMID 16429130, 24189400]; UBC (IntAct/BioGRID/HPRD) [PMID 15159412, 16429130, 17599067, 19380743, 24189400, 28190767 and 1 more]; UBE2C (BioGRID) [PMID 17588522]; UBE2D1 (BioGRID) [PMID 17588522]; UBE2D2 (BioGRID) [PMID 17588522]; UBE2D3 (BioGRID) [PMID 17588522]; UBE2E1 (BioGRID) [PMID 17588522]; UBE2H (BioGRID) [PMID 17588522]; UBE2N (IntAct) [PMID 25260751].
UBASH3B interacts with UBE2V1 (IntAct) [PMID 25260751]; VIRMA (BioGRID) [PMID 29507755]; VPS37B (IntAct/BioGRID) [PMID 25416956, 32296183]; WASL (IntAct/BioGRID) [PMID 32296183].